Disease: Hyperalgesia
Species: Homo sapiens
Database: DisGeNET, curated associations
UMLS: C0020429
Class: Sign or Symptom

Associated genes (84):
- SCN10A (sodium voltage-gated channel alpha subunit 10): score 0.62; CTD; 1 papers
- IL1B (interleukin 1 beta): score 0.60; CTD; 6 papers
- NGF (nerve growth factor): score 0.60; CTD; 1 papers
- PTGS2 (prostaglandin-endoperoxide synthase 2): score 0.60; CTD; 2 papers
- TNF (tumor necrosis factor): score 0.60; CTD; 11 papers
- TRPV1 (transient receptor potential cation channel subfamily V member 1): score 0.60; CTD; 4 papers
- IL6 (interleukin 6): score 0.58; CTD; 3 papers
- CCL2 (C-C motif chemokine ligand 2): score 0.57; CTD; 1 papers
- TRPA1 (transient receptor potential cation channel subfamily A member 1): score 0.57; CTD; 3 papers
- GRIN2B (glutamate ionotropic receptor NMDA type subunit 2B): score 0.56; CTD; 1 papers
- KNG1 (kininogen 1): score 0.56; CTD; 17 papers
- AIF1 (allograft inflammatory factor 1): score 0.54; CTD; 1 papers
- CALCA (calcitonin related polypeptide alpha): score 0.54; CTD; 4 papers
- HMGB1 (high mobility group box 1): score 0.52; CTD; 1 papers
- IL1RN (interleukin 1 receptor antagonist): score 0.52; CTD; 4 papers
- PTGS1 (prostaglandin-endoperoxide synthase 1): score 0.52; CTD; 1 papers
- ADM (adrenomedullin): score 0.51; CTD; 1 papers
- CCKBR (cholecystokinin B receptor): score 0.51; CTD; 1 papers
- FOS (Fos proto-oncogene, AP-1 transcription factor subunit): score 0.51; CTD; 1 papers
- IL10 (interleukin 10): score 0.51; CTD; 2 papers
- AGER (advanced glycosylation end-product specific receptor): score 0.50; CTD; 1 papers
- BDKRB1 (bradykinin receptor B1): score 0.50; CTD; 3 papers
- BDKRB2 (bradykinin receptor B2): score 0.50; CTD; 3 papers
- CAMK2A (calcium/calmodulin dependent protein kinase II alpha): score 0.50; CTD; 1 papers
- GFAP (glial fibrillary acidic protein): score 0.50; CTD; 1 papers
- HTR2A (5-hydroxytryptamine receptor 2A): score 0.50; CTD; 2 papers
- MMP3 (matrix metallopeptidase 3): score 0.50; CTD; 1 papers
- NOS1 (nitric oxide synthase 1): score 0.50; CTD; 1 papers
- MFN2 (mitofusin 2): score 0.50; CTD; 1 papers
- OPRM1 (opioid receptor mu 1): score 0.40; CTD; 1 papers
- MAPK1 (mitogen-activated protein kinase 1): score 0.38; CTD; 2 papers
- TAC1 (tachykinin precursor 1): score 0.38; CTD; 9 papers
- P2RX3 (purinergic receptor P2X 3): score 0.36; CTD; 1 papers
- MAPK3 (mitogen-activated protein kinase 3): score 0.35; CTD; 2 papers
- EDN1 (endothelin 1): score 0.34; CTD; 1 papers
- PNOC (prepronociceptin): score 0.34; CTD; 2 papers
- CRHR1 (corticotropin releasing hormone receptor 1): score 0.33; CTD; 1 papers
- MAPK8 (mitogen-activated protein kinase 8): score 0.33; CTD; 1 papers
- TACR1 (tachykinin receptor 1): score 0.33; CTD; 2 papers
- SLC12A5 (solute carrier family 12 member 5): score 0.33; CTD; 1 papers
- TRPV4 (transient receptor potential cation channel subfamily V member 4): score 0.33; CTD; 1 papers
- CNR1 (cannabinoid receptor 1): score 0.32; CTD; 1 papers
- GDNF (glial cell derived neurotrophic factor): score 0.32; CTD; 1 papers
- IGF1 (insulin like growth factor 1): score 0.32; CTD; 1 papers
- IL1A (interleukin 1 alpha): score 0.32; CTD; 1 papers
- PRKCE (protein kinase C epsilon): score 0.32; CTD; 3 papers
- P2RX2 (purinergic receptor P2X 2): score 0.32; CTD; 1 papers
- AVP (arginine vasopressin): score 0.31; CTD; 1 papers
- CNR2 (cannabinoid receptor 2): score 0.31; CTD; 2 papers
- COMT (catechol-O-methyltransferase): score 0.31; CTD; 1 papers
- GRIN1 (glutamate ionotropic receptor NMDA type subunit 1): score 0.31; CTD; 1 papers
- MC1R (melanocortin 1 receptor): score 0.31; CTD; 1 papers
- NOS2 (nitric oxide synthase 2): score 0.31; CTD; 2 papers
- NTF3 (neurotrophin 3): score 0.31; CTD; 1 papers
- MAPK7 (mitogen-activated protein kinase 7): score 0.31; CTD; 1 papers
- PTGER1 (prostaglandin E receptor 1): score 0.31; CTD; 1 papers
- RAF1 (Raf-1 proto-oncogene, serine/threonine kinase): score 0.31; CTD; 1 papers
- SYN2 (synapsin II): score 0.31; CTD; 1 papers
- AGT (angiotensinogen): score 0.30; CTD; 1 papers
- ALOX12 (arachidonate 12-lipoxygenase, 12S type): score 0.30; CTD; 1 papers
- ALOX5 (arachidonate 5-lipoxygenase): score 0.30; CTD; 1 papers
- CACNA2D1 (calcium voltage-gated channel auxiliary subunit alpha2delta 1): score 0.30; CTD; 3 papers
- CSK (C-terminal Src kinase): score 0.30; CTD; 1 papers
- DRD3 (dopamine receptor D3): score 0.30; CTD; 1 papers
- HOXD1 (homeobox D1): score 0.30; CTD; 1 papers
- CXCL8 (C-X-C motif chemokine ligand 8): score 0.30; CTD; 2 papers
- INSR (insulin receptor): score 0.30; CTD; 1 papers
- ITGA2 (integrin subunit alpha 2): score 0.30; CTD; 1 papers
- MPZ (myelin protein zero): score 0.30; CTD; 1 papers
- TNFRSF11B (TNF receptor superfamily member 11b): score 0.30; CTD; 1 papers
- PDYN (prodynorphin): score 0.30; CTD; 1 papers
- PRKCG (protein kinase C gamma): score 0.30; CTD; 2 papers
- PRKCZ (protein kinase C zeta): score 0.30; CTD; 1 papers
- MAPK9 (mitogen-activated protein kinase 9): score 0.30; CTD; 1 papers
- PTHLH (parathyroid hormone like hormone): score 0.30; CTD; 1 papers
- SPARC (secreted protein acidic and cysteine rich): score 0.30; CTD; 1 papers
- THBD (thrombomodulin): score 0.30; CTD; 1 papers
- VIP (vasoactive intestinal peptide): score 0.30; CTD; 1 papers
- CACNA1H (calcium voltage-gated channel subunit alpha1 H): score 0.30; CTD; 2 papers
- CARTPT (CART prepropeptide): score 0.30; CTD; 1 papers
- PROKR1 (prokineticin receptor 1): score 0.30; CTD; 1 papers
- SCN11A (sodium voltage-gated channel alpha subunit 11): score 0.30; CTD; 1 papers
- GAL (galanin and GMAP prepropeptide): score 0.30; CTD; 1 papers
- PROK2 (prokineticin 2): score 0.30; CTD; 1 papers
